# rno-miR-324-5p

Organism: Rattus norvegicus
Source: miRDB v6.0
Method: targets predicted by MirTarget, scored from 50 to 100; a score above 80 is most likely real

Predicted targets, score 80 to 90 (14):
- Atf3 (activating transcription factor 3)
- Cpa5 (carboxypeptidase A5)
- Fshb (follicle stimulating hormone subunit beta)
- Gcm2 (glial cells missing transcription factor 2)
- Ipmk (inositol polyphosphate multikinase)
- Klf7 (KLF transcription factor 7)
- Map4k3 (mitogen-activated protein kinase kinase kinase kinase 3)
- Meox1 (mesenchyme homeobox 1)
- Nap1l1 (nucleosome assembly protein 1-like 1)
- Npc1l1 (NPC1 like intracellular cholesterol transporter 1)
- Nr1i3 (nuclear receptor subfamily 1, group I, member 3)
- Stim2 (stromal interaction molecule 2)
- Tollip (toll interacting protein)
- Upf3a (UPF3A, regulator of nonsense mediated mRNA decay)

Predicted targets, score 90 to 100 (6):
Pbx1, Abraxas2, Elavl1, Ran, Rock1, Camkv
